Organism: Homo sapiens
Source: miEAA, miRTarBase mature

microRNAs (1):
- hsa-miR-21-5p

microRNA set: MRAP2
